Organism: Homo sapiens
Source: Enrichr library Rummagene transcription factors
Set type: gene sets mined from supplementary tables of open-access papers
Resource: https://rummagene.com/

Genes (10):
ARID1A, CDH1, ERBB3, FBXW7, KRAS, MAP2K1, PIK3CA, RHOA, TGFBR1, TP53

Gene list: PMC6863080-NIHMS1058936-supplement-Table S3.xlsx-VCF-Unnamed 12 TBX1
Study: PMC6863080
